ZSCAN5B (zinc finger and SCAN domain containing 5B)
Homo sapiens, ChEA3 tissue library, endocrine glands

Content: genes co-expressed with the factor in samples of this tissue

Co-expressed genes (300):
STRA8, RP11-726G23.12, CTD-2132H18.5, SEPTIN10P1, RP1-321E8.5, TRIM60P13, KRT18P46, OTX2, NUCKS1P1, SLC25A14P1, CCL3L1, OR2R1P, RP11-292B8.2, TLK2P1, KRT16P3, KRT18P25, AC005255.5, TPTE2P3, ST13P2, KRT18P16, TEX14, AK4P6, APOOP5, KRT18P65, GCKR,
ATF4P3, KRT18P38, MEIOB, RBM46, KRT18P55, RP11-50D9.1, ZNF723, WHR1B, THAP8, FABP5P11, RP11-123C21.2, AC092718.1, EZHIP, CCDC121, CCL3, FRG1GP, RPL21P119, ACY3, THAP11, MXRA5Y, RP11-458F8.3, ST13P18, MTND5P13, CYCSP45, HMGB1P21,
CLPS, ZC2HC1B, SPINK2, RPL21P10, SPANXN1, RP11-1396O13.2, IRX5, ZSCAN4, RP11-67P15.1, XAGE5, ATP6V0A4, KLF17, RP11-346D6.4, OSBPL5, RPL17P44, PSMC1P11, CEP63, AC138645.2, BIK, CTNNA2, GAPDHP32, RPL31P61, CLEC14A, PAGR1, MANEAL,
LARS2, NUDT18, RP11-188I24.1, SMARCAL1, PSMA8, CDHR2, ZNF735, AC073900.4, UTF1, REC8, ENO1P1, NECAB1, CLDN18, DAZL, FAM193A, SEC11B, SIM2, ABHD10, AC016712.2, MAGEH1, LGALS14, KHDC3L, KLHL32, CTH, ANP32BP1,
RGR, PKD2L2, TAF12, TCEAL5, SPATA3, S100PBP, AC006116.27, NDE1P2, NDST4, SLC18B1, UPF3B, NOP16, BLOC1S1, VN1R1, RPL7AP64, GRIN3B, ADGRD2, SPDL1, EXOC1, MUC21, RPL34P1, MTND4P6, DENND10P1, ANKRD18CP, RP11-543P15.1,
WASH7P, OR6K1P, RP11-365F18.3, CEP19, GRIP1, DNAH12, SNAP91, ZMYND10, EHMT2, GRB14, SLC19A4P, SHLD2P3, FCRL1, GPAT2, NFATC2IP, COX7A2L, RPS24P8, DNAJB5P1, YPEL1, ERVFRD-1, SHLD2P1, CARD10, NKAIN3, DAW1, RP11-77H9.1,
GPR21, C19orf38, CPEB3, FAM120C, RP11-350G24.2, RP1-273G13.1, PLEKHD1, FOXF1, ZNF439, IL1RAPL1, RP3-403A15.1, CNTN5, MARCHF8, OR13I1P, ITPRIPL1, RP11-312J18.5, CTD-2651B20.5, UTP14A, RNF168, FFAR1, RPL12P13, USP49, RP5-1056L3.3, H2BC1, RNF113B,
CCL3L3, FDX1P1, RP11-566K19.12, TMEM17, RP11-254G11.1, B3GAT2, OOEP, KCND1, PDCD4, FUT6, AL365202.1, TEX11, ZBED3, AC007325.1, DDO, CDX1, RHEBL1, TUBB8, PLEKHA8P1, PRSS36, CEP164, ANKRD30BP2, MTND4P13, CACFD1, SF3A1,
PLEKHS1, IGSF5, ATP8B3, MYO3B, DRC12, SEMA4F, RP11-617J18.1, AC091493.1, SLC7A3, DPPA3, AC026271.5, BAG1, CLVS1, DDX43, DDX60, TEKT3, P2RX3, SV2C, ACADM, SLC52A1, NLRP14, ZP1, TRIM71, RPL23AP15, SLC25A33,
RP11-1016B18.1, BTBD7P1, LIN28A, SUFU, HOXC6, RP11-151F5.2, AC079834.1, HDDC3, VSX2, RP11-9J18.1, STK33P1, PPARA, ST8SIA1, HNF4A, CPM, SPATA4, TADA2A, SPATA1, PDLIM2, LMOD3, METTL15, RP11-333E13.4, ANKRD19P, BUB3P1, TEX9,
TBX21, STMP1, SLC35B4, USP9YP3, RP11-44M6.3, BUB1B, HMGB1P5, RP11-64B16.2, PCDHGB6, DEPDC4, MACC1, CIMIP2A, ENAM, TIPE3, STK31, WHR1, TPH1, ADAM5, MAFF, AGPAT5, RPL13AP2, RAD9A, RASSF6, GSTA2, FAM222B,
DYDC1, MRPS22, CACNA1D, RFWD3, APOOL, USP8, HFM1, LENG9, KCNH6, KCNJ2, ART4, ESRRB, VRK3, RNF7, BTN2A3P, HLA-DQB2, CTD-2192J16.20, ZNG1E, GDPGP1, DPEP1, ZNF587B, FOXG1, GPR35, GTF2H3, MORN3
